HEYL (hes related family bHLH transcription factor with YRPW motif like)
Homo sapiens, ChEA3 tissue library, heart

Content: genes co-expressed with the factor in samples of this tissue

Co-expressed genes (300):
GSN ESAM CRYAB GYPC ARHGAP27 HSPA12B PLA2G5 TMEM204 ANKRD9 CLEC3B TNNI3 GJA4 RGCC SH2D3C LIMS2 TAMALIN SPARCL1 GALNT18 TCAP EEF1A2 SLC25A4 NHERF2 NDUFB10 A4GALT FABP3
HIGD1B FBXW4 RILP TRIM54 MARCHF2 SGCA PMP22 CBX7 KANK3 LYNX1 LTBP4 DIPK2B TNS2 SOX18 SLC12A7 NRN1 DLL4 SEMA3G COX4I1 DBNDD2 DPT PRADC1 RNASE1 CDK18 DOK7
MAF1 RAMP3 MEOX1 AGT PLXDC1 COX6A2 DMPK TNFSF12 PPP1R12C AQP1 COX4I2 HSPB8 PLPP7 FXYD1 HTRA3 CTSH CKM ACSS1 PTP4A3 ARHGEF15 PTGDS CHCHD10 NDUFA8 GNG7 CKMT2
NDUFB9 CLTB S100A1 BCL7B MMRN2 ECSIT MSRB2 TMEM273 HLA-DRA TINAGL1 PERM1 PNPLA2 CD74 COX5B NDUFB7 FBXW5 UBE2QL1 MRPL41 USHBP1 MAP3K6 SLC6A8 TDRD10 CLDN5 FLOT1 MACROD1
LHX6 CPT1B CD300LG CBFA2T3 SRL GIMAP7 LHFPL6 SCN4B ENTPD6 ACADS MT-ND3 CYTH1 CYC1 AC255361.1 C1QTNF2 UBE2D4 MRPL24 GTF3A VEGFB TMEM109 SMTN RILPL1 PACSIN3 USF2 NDUFA12
DCXR CASKIN2 MAFK DLL1 THRA ITGA7 INPP5K TMEM120A NMRK2 SUCLG1 RPL3L SMOC2 ESRRA GAS7 C3orf18 CLEC14A TNNC1 TLE5 SYNDIG1 HHATL SDHB SERPINB6 NDUFS8 TLE2 AVPR2
MYOZ2 CHRD RASIP1 BCL2L2 C1orf115 CSDC2 HLA-DPA1 ARMH3 PGM5 NDUFA13 ZBTB47 NDUFB8 TMEM205 TOMM40L GIMAP1-GIMAP5 SLC27A1 GIMAP6 HAX1 RSAD1 NDUFS5 ATP5F1D FN3K TAFAZZIN IFNGR1 ACO2
RASGRP2 SDHA CA4 SLC25A11 RAMP1 ST3GAL4 PEBP4 DYNLL2 MT-ATP6 EIF3K ANAPC16 ZNF358 PARVB MGLL C6orf136 EMILIN3 CMC4 FUNDC2 RAB6B SGCG PDHA1 MTATP6P1 HOOK2 CPLX1 SLC25A28
EGFL7 ATP5MC1 FES RPS6KL1 MEF2D ROBO4 CIDEB CX3CL1 TCF15 ARHGEF10L LDHD CD34 OGDH ABTB1 PPP1R13L SPRYD3 CCDC107 CSRP3 DUSP22 USP2 CCND3 DNAJA4 INSYN1 HSPB6 SCARF1
NOD2 PPP2R3B GOT2 COX14 MOCS1 TTYH2 NDRG4 COX5A ICOSLG COQ8A S1PR1 CYP2J2 NDUFC1 SLC43A3 ATPAF1 CPTP MPC1 HSPB7 DMAC2 NDUFA6 DUSP3 SCHIP1 VAMP2 CUEDC1 BSG
BDH1 MRPL12 MFNG TP53INP2 SCN1B GTPBP6 GPIHBP1 RHOB MRPL40 ECH1 UBL4A NDUFB11 RASSF4 CAV3 IQSEC1 SRPK3 MT-ND4 MRPL23 GIMAP5 HDAC11 NENF MB MOB3C ANKH NR1H2
PRELP MYH14 PRKACA EZH1 PSMB10 BTNL9 CLUH ATP5PO SYNPO AS3MT ADI1 HLA-DMA FAM50B ADPRHL1 MRPS18B ATP5PF NDUFS2 CIMAP1B MLX EEFSEC LCP2 PLEKHF1 DUSP26 OLFML2A NDUFA10
